liver vascular congestion
Mus musculus (genes given as human orthologs), Harmonizome dataset MPO Gene-Phenotype Associations

obstruction of the normal flux of blood within the blood vessel network of the liver (Mammalian Phenotype Ontology, MP_0010019)

Link: http://www.informatics.jax.org/searches/Phat.cgi?id=MP:0010019
Set type: phenotype
Association: gene-phenotype associations from phenotyping studies of knockout mice
Measurement: association by various assays depending on phenotype

Genes (14):
SPTA1, LPL, PTGER4, GBE1, EPHA3, HEY2, DNM1L, CCN3, LIF, EPAS1, PECAM1, MORF4L1, TH, KIFAP3
